Organism: Rattus norvegicus
Source: NCI-Nature Pathway Interaction Database, Enrichment Map gene sets
Note: members projected from human orthologs

Genes (28):
- Bcl2 (BCL2, apoptosis regulator)
- Bcl2l1 (Bcl2-like 1)
- Ccna2 (cyclin A2)
- Ccnd2 (cyclin D2)
- Ccnd3 (cyclin D3)
- Cdk6 (cyclin-dependent kinase 6)
- Elf1 (E74 like ETS transcription factor 1)
- Faslg (Fas ligand)
- Foxp3 (forkhead box P3)
- Gab2 (GRB2-associated binding protein 2)
- Grb2 (growth factor receptor bound protein 2)
- Il2 (interleukin 2)
- Il2ra (interleukin 2 receptor subunit alpha)
- Il2rg (interleukin 2 receptor subunit gamma)
- Il4 (interleukin 4)
- Jak1 (Janus kinase 1)
- Jak3 (Janus kinase 3)
- Lck (LCK proto-oncogene, Src family tyrosine kinase)
- Lta (lymphotoxin alpha)
- Myc (MYC proto-oncogene, bHLH transcription factor)
- Pik3r1 (phosphoinositide-3-kinase regulatory subunit 1)
- Prf1 (perforin 1)
- Ptpn11 (protein tyrosine phosphatase, non-receptor type 11)
- Shc1 (SHC adaptor protein 1)
- Sos1 (SOS Ras/Rac guanine nucleotide exchange factor 1)
- Sp1 (Sp1 transcription factor)
- Stat5a (signal transducer and activator of transcription 5A)
- Stat5b (signal transducer and activator of transcription 5B)

Pathway: IL2 signaling events mediated by STAT5
